# NONHSAG045238

Organism: Homo sapiens
Source: miEAA, NPInter mature

microRNAs (10):
hsa-miR-154-3p, hsa-miR-3167, hsa-miR-342-3p, hsa-miR-384, hsa-miR-409-5p, hsa-miR-485-3p, hsa-miR-487a-3p, hsa-miR-532-3p, hsa-miR-670-5p, hsa-miR-876-5p
